Organism: Caenorhabditis elegans
Source: Alliance of Genome Resources disease annotations
Evidence codes: IEA electronic annotation

Associated genes (2):
- nmat-2 (Nicotinamide/nicotinic acid mononucleotide adenylyltransferase 2): implicated via orthology, IEA based on NMNAT1 (Hsa), Nmnat1 (Mmu)
- nmat-1 (Nicotinamide-nucleotide adenylyltransferase): implicated via orthology, IEA based on NMNAT1 (Hsa), Nmnat1 (Mmu)

Disease: Leber congenital amaurosis 9
A Leber congenital amaurosis that has material basis in mutation in the NMNAT1 gene on chromosome 1p36.
Identifier: DOID:0110005
Synonyms: amaurosis congenita of Leber, type 9; LCA9; Leber congenital amaurosis, type 9
Parent terms: is a autosomal recessive disease; is a Leber congenital amaurosis
